protein activity: normal
Candida albicans SC5314, Candida Genome Database phenotype annotations

The enzymatic or other activity of a protein.

Genes whose perturbation gives this phenotype (2):
- TTR1 (dithiol glutaredoxin): null, homozygous diploid, classical genetics, YCB/BSA media PMID:18273798; null, homozygous diploid, classical genetics PMID:18273798
- CSC25 (Ras family guanine nucleotide exchange factor): reduction of function, homozygous diploid, classical genetics PMID:37526476
